Set: COX1
Species: Homo sapiens
Database: Enrichr library BioPlex 2017
Set type: proteins that physically interact with the named protein or belong to its complex
Resource: http://bioplex.hms.harvard.edu/

Genes (19):
- APLNR (apelin receptor)
- ASGR2 (asialoglycoprotein receptor 2)
- COX5A (cytochrome c oxidase subunit 5A)
- EDNRA (endothelin receptor type A)
- GPR141 (G protein-coupled receptor 141)
- GRPR (gastrin releasing peptide receptor)
- IL27RA (interleukin 27 receptor subunit alpha)
- OPRM1 (opioid receptor mu 1)
- P2RY12 (purinergic receptor P2Y12)
- RETREG3 (reticulophagy regulator family member 3)
- SLC15A1 (solute carrier family 15 member 1)
- SLC22A9 (solute carrier family 22 member 9)
- SLC5A8 (solute carrier family 5 member 8)
- SPPL2B (signal peptide peptidase like 2B)
- TACR1 (tachykinin receptor 1)
- UQCRB (ubiquinol-cytochrome c reductase binding protein)
- UQCRQ (ubiquinol-cytochrome c reductase complex III subunit VII)
- UXS1 (UDP-glucuronate decarboxylase 1)
- VIPR1 (vasoactive intestinal peptide receptor 1)
